# H3K9me3_U2OS_hg19_1

Organism: Homo sapiens
Source: Harmonizome dataset ENCODE Histone Modification Site Profiles
Set type: histone modification site profile
Association: gene-histone modification site profile associations by modification of histone near gene in cell line
Measurement: histone DNA-binding by ChIP-seq

Genes (855):
TACC2, C19orf38, SERPINA5, TTYH1, LINC00589, NKX2-6, BOK, TOE1, OOEP, PCDH17, H2AC2P, TCF12, PEG10, LOC145783, BAAT, LAYN, OR6W1P, MS4A6A, GSPT2, FAM47B, BOK-AS1, L2HGDH, MPP3, KRTAP7-1, ZNF740,
LINC00273, PPIG, BPIFA2, ADAR, RP9P, KRTAP19-2, SNORD114-7, SNORD116-8, OR2D3, CCDC144BP, LOC644554, XAGE5, XKR6, APOBEC3B, SGCE, DHX40, SNAR-I, DDX31, L1TD1, TBC1D3F, AMN, CBX1, ZNF75A, RNF130, ZFP69B,
MIR3687-1, SLC45A2, NXF3, SLC22A16, OR10H4, ANKRD54, RBM44, MIR154, ANAPC4, TIGD2, RPS6KA2, MIR4480, MIR658, CRH, RANBP17, MIR1197, TRIM4, IL38, CTHRC1, MIR548F2, PCDHA13, SNORD116-1, CBR1, ARHGAP39, LOC100507391,
DMRT2, H2BW1, FMC1, ZNF280B, NDUFS4, DEFB134, CHD4, ZNF501, XCR1, UTP14C, SLC67A1-AS, ZFP2, TEX11, ZNF404, C20orf96, MIR381, CYP1B1, CCNC, KRT38, PCDHGA8, ADAM20P1, F12, LOC100507600, ZNF583, TTC38,
HELT, PSMB7, IQCF3, KCNJ3, TIGD7, BDH1, LOC100506321, ZIC4, MORC2, PCDHGB2, PRR23A, GPR82, OR1A1, CHM, PCDHGA3, OR52B4, GNAS-AS1, MIR4272, PCDHGB3, OTP, TARM1, OR1F1, KRTAP10-8, CDH17, LINC00304,
SMARCA1, SNORD115-2, CEP15, KRTAP10-1, SNORD116-18, CCL14, TMEM216, SULT1C3, SNORA70C, SNORD116-6, PCDHGB1, SLC25A51P1, SIX6, METTL6, ZNF572, KRTAP1-1, KLRC1, PTGDR, AKAP11, SYT13, MIR561, UBQLN3, RNASE6, H3C3, RAD21-AS1,
MCMDC2, H2AJ, AGGF1, ACTL8, MIR548W, LRRC74A, GVINP1, LOC644936, PGBD1, GSDMC, CDC50B, OR5P2, MAGEB2, BHMT2, CALN1, CMTM8, RAB29, WDR36, ACP3, ZNF833P, TRIM38, MIR519B, SNORD116-14, USF1, LOC100506730,
DNAJC15, IFT88, ZNF663P, SUN5, OTULIN, RHEB, MIR525, RPS14, LOC100500773, SLC35G5, ZFAND2B, TM4SF19-DYNLT2B, PRAMEF12, OR10A5, PIGZ, CIMIP4, ZNF300P1, PCDHGB8P, MEGF10, KRTAP3-2, H2AC14, RNF32, SNORD115-16, SNX8, RPA2,
CASP2, MIR548AE2, SLA, TIMCC, KLKB1, PYHIN1, C19orf18, ANP32D, C14orf39, PCDHA3, TBC1D28, PRG1, DOCK2, MIR323B, RACGAP1P1, LINC00207, ZNF876P, RGS17, MIR4762, PCP4L1, IDH3G, CD7, JRKL, MIR4776-1, CCNQ,
RPPH1, IQCF6, ZNF454, KRTAP4-6, ZNF613, NDUFA6, FAM228A, SLCO6A1, RGS22, PCDHA7, KRTAP12-3, OR1D5, HSD17B4, MESTIT1, ZNF879, EIF4E, ADAM30, ABCB11, CCNQP1, ZNF596, LOC730102, RPL23AP53, PCDHA12, SSTR1, ZNF514,
POM121L2, LINC00272, SPATA31H1, LINC00474, PTTG3P, MIR380, ZNF610, CSAD, TNFAIP8, GSDMD, TMPRSS12, ARHGAP30, ASIC5, CCDC166, GTF3C4, H2BC3, RFWD3, H2BC10, DCAF8L1, GALNTL5, DMGDH, SLC66A1LP, YTHDC2, ZNF718, PCDHGA11,
SPESP1, ZSCAN18, YWHAQ, RIMS4, TAS1R2, MIR3689A, H1-6, MIR299, ZNF133, MIR3648-1, MIR4461, LHX8, MYF6, ZNF577, DTD1, ST20-AS1, MIR99A, SATL1, P2RX5-TAX1BP3, MIR3689E, OR2F2, CCER1, VIPR1, FAM90A10, MIR4684,
SNORD116-23, DORIP1, UBE2U, PLAAT5, H3C8, RSAD2, CALCA, MIR1264, EDF1, ZIC1, PLD4, TAF7, THNSL2, CDIP1, DEK, TOX2, IL12A, PLEKHA5, KIR2DL3, MIR218-2, DEUP1, DNALI1, RHOJ, MAN2A1, SNORA70G,
OR2AT4, MIR487B, NCOA7, LYPD5, SLC6A16, OR56A5, M1AP, PCDHGB4, OPN1SW, NEMP2, KDM3A, ZNF264, WNK3, ZNF354C, SNORD116-3, ZNF841, PAGE1, BEND2, PRR23C, MID2, HCCS, HORMAD1, SH3TC2, SHROOM2, ZSCAN12P1,
RNF141, NACA2, NOXRED1, NUDT13, LOC729506, MLLT10P1, MRPS33, HNRNPCL1, MIR3689D2, MIR3689B, MIR504, MAB21L2, LRIF1, CABIN1, IGF1, OR4E2, ZNF671, H4C6, ZNF274, PPP1R2B, ID2B, CELSR2, MIR4471, GSS, FAM225B,
LOC339803, ATP5F1EP2, MAP3K20-AS1, PCDHA11, PCDHGA12, DEFA6, TXNDC2, FAM90A20, OR2T1, MIR3141, MRPS24, MIR874, OR51I1, BRS3, ZMYM6, SNORD12C, NOS3, ZNF280C, MIR3610, ARSD, CCR7, NR2E1, OR1B1, OR52L1, MUC13,
ZCCHC12, RNF32-DT, PAX9, PCDHGA2, EIF2B2, MIMT1, PCDHA2, PICSAR, OR7E156P, PRDM2, LAPTM5, TM4SF19, DRC11, KDM3B, DKC1, HTR3E, LOC100128076, OR10H3, GNA12, IL20RA, KIF25, MIR4420, MIR1260A, ADGRG4, PARP2,
EIF5A2, TNK1, DEMA1, OGT, H2BW2, ACSS3, LINC01559, MROH7, KLHL1, ZNF416, AGT, CRIPTO3, COX8C, MYO1H, GLT6D1, SNORD114-31, C12orf76, DLGAP5, LOC100505715, MIR411, PCDHB5, RNF135, IL3RA, IRGM, SDHAF4,
SNORA47, SERPINA12, WWC3, TERC, CCDC190, SIRPB1, LINC00652, DPRXP4, MIR1343, HSPA2, OR5AU1, LOC100288814, PDHX, TMEM45B, OLIG3, CLEC12A, CELSR1, DMAC2L, LOC441455, FAM225A, C3P1, PCDHGB5, PHETA2, GORASP2, MIR4422,
AGAP1, MIR3689F, MIR758, MIR4460, MIR663A, MIRLET7C, APRG1, MIR889, OR1D2, SNORD115-17, ARSH, VSX1, SIRPD, FAT4, UBE2A, MIR4263, PLSCR2, CCN4, IL36B, CSF2RA, KRT32, KRTAP12-2, SNORD116-2, CMA1, ULBP1,
ZNF512, ZFP28, FOXO3B, SCGB1C1, CERS6, FANK1, SNORD116-7, C1orf52, RFLNA, KRTAP10-3, ZNF847P, LACTB, ZNF835, H3C6, MIR23C, TSG1, RDH16, FCRL3, TMEM51-AS1, ACTBL2, MIR934, PRKACG, TBC1D25, MIR379, RIOX1,
MIR4776-2, TMEM174, LINC00612, TNFSF11, IL23R, SNORD116-13, DIRAS3, MIR323A, ZNF302, ZNF595, LOC643441, TBC1D30, AKAP19, MYH7B, MIR539, SNIP1, MIR377, KIAA1143, ANKRD18DP, TAS1R3, REG4, LINC00526, CCDC82, B4GALNT2, PCDHGB7,
SUMO3, PTOV1, HNF1B, FCN1, CLEC4M, KLRD1, SSR4, CLEC9A, SPOCD1, C1QA, DACT2, LOC340113, HAO1, FLJ36000, LECT2, LOC286177, PABPC1P2, ZNF470, SNORD12B, RBMXL3, ITPRID1, TEX28, BMP4, SNORD116-4, SNORA35,
MIR668, SNORD114-29, GJB5, MAGEB18, S100A12, CADPS, PAXX, CYP4Z2P, LOC401177, RASD1, ZBED6, ROCK1P1, ESRRG, SNORD115-3, OSR1, ZSCAN23, LOC100507651, DEFB125, STK38L, PIAS3, SAGE1, CRSP8P, SLFN12L, SNORD114-30, ZNF300,
FAM174B, C5orf52, SNORD116-10, N4BP3, SNORD116-16, SWAP70, ADGRG6, MYO1B, FAM162B, SERPINA9, LOC653486, LGALS8-AS1, PRR23B, DRC2, MRS2P2, MAGEC3, RBPJ, OR10A6, H2BC14, CRACD, PCDHA4, UBASH3A, GSTM2P1, FAM181A, KLRF1,
RBP7, PODXL2, TSPYL6, LOC100130950, MIR485, VPS37B, ZNF12, SNORD116-21, OR2Z1, WFDC11, ACOT12, KRTAP5-6, ASCC3, FTHL17, OR4D5, LOC644189, TTC3P1, PRLH, NSUN7, NFU1, MIR523, CYBC1, KIF15, COL6A6, CSDE1,
MAGEC1, SCGB3A2, CCNT1, CD300E, MIR1301, SBF1P1, SNORD116-20, NSMCE4A, OR3A1, MIR134, MIR496, PI4K2B, MIR4255, LOC90246, OR7A5, ZNF540, ZNF567, SNORD116-12, SNORD116-11, PCDHGA6, MIR663B, HPVC1, KCNK10, AMN1, EPHX2,
TLCD4, SOX30, PAPOLB, SNORD115-35, TTC34, ACOT2, MIR3689C, SNORD116-17, LOC100270804, PCDHAC1, EOLA2, SNORD115-36, SYTL5, SLC25A2, CHODL, SLC15A1, TBC1D3, CCDC87, ZNF683, MSL3B, CDR1, GSC2, GRK7, LOC100499194, FRG1,
OR1L4, PCDHB18P, OR10AD1, KCNA3, GASK1A, CD5, SNX32, SFI1, ILKAP, SNORD116-15, ZFP3, MAP7D2, EHD2, MIR3914-1, CTAGE1, ZNF287, PKDREJ, ANKRD30BL, LOC285593, MIR3914-2, ZIM2, NGB, PRSS38, EEFSEC, VANGL1,
HPYR1, PCDHB3, MIR382, TUBG2, ZNF32, NUP210P1, MIR622, SLC22A12, ATXN3L, EAF1, PCDHGA1, MMP8, PCDHA1, RAD21, SNORD116-9, LY6H, NOX5, ATXN8OS, CD69, SNORD12, ZNF280D, ISG15, CD40LG, GLS2, SNORD116-22,
ZNF667, BIRC8, CIMIP6, BCL2L11, CRY1, FAAH, TSPEAR-AS2, LOC401320, ZNF502, SNX16, KLHL34, POU5F1B, LYNX1, PEG3, KRTAP10-11, ZC3H11D, SLC6A7, OR10A4, C1orf174, SPINK7, YPEL3, PCDHGA9, EXO5, FAM47C, FEM1C,
TMEM51, LOC340074, H4C16, DEFB122, MIR4675, CYP2J2, ZNF137P, STON2, CRTAP, LOC100507389, IL2RB, CRIPAK, DPP6, ZNF329, AKR1D1, ELFN1, MRGPRD, LUC7L2, IRAG1-AS1, SNORD116-5, KRTAP10-5, MIR487A, ZNF678, KRTAP5-9, SPZ1,
PROKR2, LUZP4, ACTN2, RIMBP2, LINC00174, MROH7-TTC4, SNORD114-8, LY6S-AS1, ACYP2, ZNF594, PSMA8, SNORD116-19, SLC30A8, CCDC71, EGOT, OTOL1, KRTAP4-12, PCDHGA4, LZTFL1, CMAHP, LOC150935, SIRPB2, NACA4P, ANPEP, TLR1,
OPN3, MIR3689D1, GCNT1, OR4K17, CDO1, P2RX5, PGK2, LOC729080, HORMAD2, NT5C1A, CRISP1, CDC27, ZNF582, SUCLG2, SHISAL2A, SNORD115-34, ADGRE1, FAM50B, TKTL1, GOLGA7, MLC1, NPY, PRPS2, PCDHB19P, FLJ31662,
G6PD, ZMAT4, OR51F2, MIR3194, PCDHGA5
